choline metabolic process
Xenopus laevis, Gene Ontology annotations

The chemical reactions and pathways involving choline (2-hydroxyethyltrimethylammonium), an amino alcohol that occurs widely in living organisms as a constituent of certain types of phospholipids and in the neurotransmitter acetylcholine.

Identifier: GO:0019695
Synonyms: choline metabolism
Parent terms: is a metabolic process
Aspect: biological process
Evidence codes: IEA electronic annotation; ISS sequence or structural similarity

Genes annotated directly (2):
- enpp6.L (ectonucleotide pyrophosphatase/phosphodiesterase 6 L homeolog): acts upstream of or within, ISS; IEA
- dmgdh.L (dimethylglycine dehydrogenase L homeolog): acts upstream of or within, IEA
